# developmental and epileptic encephalopathy 55

Organism: Homo sapiens
Source: Alliance of Genome Resources disease annotations
Evidence codes: IAGP association of genotype and phenotype

A developmental and epileptic encephalopathy characterized by onset in the first weeks or months of life of refractory seizures, profoundly impaired intellectual development, absent speech, spastic quadriplegia, and dyskinetic movements that has material basis in homozygous or compound heterozygous mutation in the PIGP gene on chromosome 21q22.

Associated genes (1):
- PIGP (phosphatidylinositol glycan anchor biosynthesis class P): implicated, IAGP

Identifier: DOID:0080283
Synonyms: DEE55; early infantile epileptic encephalopathy 55; EIEE55; glycosylphosphatidylinositol biosynthesis defect 14; GPIBD14; PIGP-related condition
Parent terms: is a early infantile epileptic encephalopathy; is a autosomal recessive disease; is a developmental and epileptic encephalopathy; is a Glycosylphosphatidylinositol Deficiency
